Compound: cariprazine
Species: Homo sapiens
Database: Probes & Drugs

Targets (5):
- DRD3 (dopamine receptor D3): biochemical pActivity 9.28
- VDR (vitamin D receptor): biochemical pActivity 10.05
- HTR1A (5-hydroxytryptamine receptor 1A): biochemical pActivity 8.67
- HTR2A (5-hydroxytryptamine receptor 2A): biochemical pActivity 7.69
- DRD2 (dopamine receptor D2): biochemical pActivity 9.11
